Nodular Goiter
Homo sapiens, Enrichr library DisGeNET

Set type: genes associated with a disease
Resource: https://www.disgenet.org

Genes (20):
SERPINA1, CCND1, CRKL, IGF1, TSHR, BRAF, MIR190A, TG, RET, VEGFA, SERPINA7, CALCA, HABP2, PTGES, TPO, PTGS2, FOXE1, MINPP1, HT, TP53
